Organism: Mus musculus
Source: MSigDB 2026.2.Mm, GO biological process

Members (38):
Ankrd2, Armc10, Atad5, Bcl2l12, Bdkrb2, Cd44, Cd74, Cep63, Ell3, Hnrnpk, Kdm1a, Knl1, Marchf7, Mdm2, Mdm4, Mif, Msx1, Muc1, Myc, Pdcd5, Ppef1, Prkn, Pttg1ip, Rpl26, Rps7,
Rrm2b, Rrn3, Sh3glb1, Sirt1, Steap3, Tifab, Triap1, Trp53, Trp53bp1, Trp73, Ubb, Usp15, Zfp385a

Gene list: GOBP_REGULATION_OF_INTRINSIC_APOPTOTIC_SIGNALING_PATHWAY_BY_P53_CLASS_MEDIATOR
regulation of intrinsic apoptotic signaling pathway by p53 class mediator
Exact source: GO:1902253
